Ahcyl2
Mus musculus, miEAA, miRTarBase mature

microRNAs (5):
- mmu-miR-15a-5p
- mmu-miR-34b-5p
- mmu-miR-362-5p
- mmu-miR-425-5p
- mmu-miR-541-5p
